# autosomal dominant tubulointerstitial kidney disease 4

Organism: Saccharomyces cerevisiae S288C
Source: Alliance of Genome Resources disease annotations
Evidence codes: IEA electronic annotation

An autosomal dominant tubulointerstitial kidney disease characterized by early-onset anemia and increased serum uric acid with a bland urinalysis and without proteinuria that has material basis in heterozygous mutation in the renin gene on chromosome 1q32.

Associated genes (1):
- PEP4 (proteinase A): implicated via orthology, IEA based on REN (Hsa)

Identifier: DOID:0061119
Synonyms: ADTKD4; early-onset hyperuricemia, anemia, and progressive kidney failure; familial juvenile hyperuricemic nephropathy 2; FAMILIAL JUVENILE HYPERURICEMIC NEPHROPATHY TYPE 2; HNFJ2
Parent terms: is a autosomal dominant tubulointerstitial kidney disease; is a kidney failure; is a anemia
